Gene set: PMC7726486-mmc5.xlsx-Sheet1-Table S4 Unique Differentially Expressed Genes In The ZFP-362-VPR Samples ZKSCAN7
Species: Homo sapiens
Database: Enrichr library Rummagene transcription factors
Study: PMC7726486
Set type: gene sets mined from supplementary tables of open-access papers
Resource: https://rummagene.com/

Genes (30):
ADGRG3 ANKRD34C CACNA1I CCDC141 CDH11 CDH22 CLDN7 CLEC4F CTNNA2 GFI1B IGFN1 IL2RB INSRR LGALS4 LTBR MUC19 MYH7 NOS3 PRSS22 PRSS35 RASSF6 RIPOR2 RNASE10 SCARF1 SCUBE1
STMN2 TBATA TMEM35A TNNT3 TRANK1
